# N-[3-(aminomethyl)benzyl]acetamidine

Organism: Homo sapiens
Source: Probes & Drugs

Targets (9):
- NOS1 (nitric oxide synthase 1): inhibitor; biochemical pActivity 5.7
- CHRM1 (cholinergic receptor muscarinic 1): biochemical pActivity 5.6
- NFKB1 (nuclear factor kappa B subunit 1): biochemical pActivity 6.5
- FTL (ferritin light chain): biochemical pActivity 4.55
- LEF: biochemical pActivity 4.5
- CYP3A4 (cytochrome P450 family 3 subfamily A member 4): biochemical pActivity 5.0
- NOS3 (nitric oxide synthase 3): inhibitor; biochemical pActivity 4.3
- NOS2 (nitric oxide synthase 2): inhibitor; biochemical pActivity 8.2; cellular pActivity 6.48
- ALDH1A1 (aldehyde dehydrogenase 1 family member A1): biochemical pActivity 5.95
